regulation of cardiac muscle cell proliferation
Sus scrofa, Gene Ontology annotations

Any process that modulates the frequency, rate or extent of cardiac muscle cell proliferation.

Identifier: GO:0060043
Synonyms: regulation of heart muscle cell proliferation
Parent terms: is a regulation of cell population proliferation; is a regulation of cardiac muscle tissue growth
Regulates: regulates cardiac muscle cell proliferation
Child terms with annotated genes: negative regulation of cardiac muscle cell proliferation (2); positive regulation of cardiac muscle cell proliferation (8)
Aspect: biological process
Evidence codes: IEA electronic annotation

Genes annotated directly (1):
- TGFBR1 (transforming growth factor beta receptor 1): involved in, IEA

Further genes annotated to more specific terms (10):
BMP10, ERBB4, MEF2C, NOTCH1, PIM1, RBP4, TBX20, TBX5, YAP1, ZFPM2
